Gene set: MAST2
Species: Homo sapiens
Database: Harmonizome dataset Pathway Commons Protein-Protein Interactions
Description: microtubule associated serine/threonine kinase 2.  (NCBI Entrez Gene Database, 23139)
Link: http://www.ncbi.nlm.nih.gov/gene/23139
Set type: interacting protein
Association: protein-protein associations from low-throughput or high-throughput protein-protein interaction data
Measurement: association by data aggregation

Genes (196):
ABLIM1 ACTN2 AFDN AGAP3 AKT1S1 AMPD2 APP ARAF ARHGEF2 BAD BAIAP2 BCAR1 BLTP3B BRAF C1QBP CAMKK1 CBL CCDC6 CDC25C CDC42EP1 CDHR2 CDK16 CDK17 CDK18 CEP170
CEP170B CEP250 CGN CLASP1 CLASP2 CRTC1 CRTC2 CRTC3 CSNK1A1 CYFIP2 CYLD DCAF7 DDX6 DENND1A DENND4A DENND4C DMTN DOCK11 DYNLL1 EDC3 EIF4E2 EPB41L3 EXO1 FAM53C FOXO3
GAPVD1 GARRE1 GCN1 GIGYF1 GIGYF2 GRIP1 HDAC4 HDAC5 HDAC7 HGS HSP90AA1 HSP90AB1 HSPA8 IRS2 IRS4 KIAA0930 KIAA1671 KIF1B KIF1C KIF23 KIF5B KLC1 KLC2 KLC3 KLC4
KSR1 LARP1 LATS1 LIMA1 LMO7 LSR LUZP1 MAP2K1 MAP2K2 MAP3K2 MARK1 MARK2 MARK3 MAST3 MTMR12 MTREX MXRA7 NADK NAV1 NCKAP1 NCKIPSD NELFA NELFB NF1 NRF1
OSBPL3 PAK4 PARD3 PARP8 PDZD11 PFKFB2 PHLDB2 PI4KB PIK3C2A PKP2 PLEKHA5 PLEKHA7 PPFIA1 PPFIBP1 PPM1H PPP2R5D PRKCI PTEN PTPN13 PTPN14 PUM1 R3HDM1 R3HDM2 RAB11FIP1 RAB11FIP2
RABEP1 RAF1 RALGPS2 RAPGEF6 RASAL2 RASSF1 RASSF8 REEP1 REEP4 RICTOR RPS27A RTKN SACK1B SAMD4A SAMD4B SH3GL2 SH3PXD2A SH3RF1 SH3RF3 SHKBP1 SHROOM2 SHROOM3 SIPA1L3 SLC25A6 SLC34A1
SLC9A3 SMN2 SNTB2 SORBS1 SORBS2 SRGAP2 STAM STK3 STK36 SUMO2 TANC2 TBC1D1 TBC1D22A TBC1D22B TBC1D4 TBC1D5 TIAM1 TK1 TP53BP2 TPD52L1 TPM1 TPM2 TPM3 TRAF2 TRAF6
TRIM32 TRIP11 TSC1 TSC2 TTC28 TTN USP54 USP8 VAMP8 VIPAS39 VPS33B WNK1 YWHAB YWHAE YWHAG YWHAH YWHAQ YWHAZ ZCCHC8 ZFP36L2 ZNF417
